Organism: Canis lupus familiaris
Source: Gene Ontology annotations
Aspect: biological process
Evidence codes: IBA biological aspect of ancestor; IEA electronic annotation

Genes annotated directly (4):
- LSM11 (LSM11, U7 small nuclear RNA associated): involved in, IEA
- SETD1A (SET domain containing 1A, histone lysine methyltransferase): involved in, IEA
- SETD5 (SET domain containing 5): involved in, IEA
- SSRP1 (structure specific recognition protein 1): involved in, IBA; IEA

Further genes annotated to more specific terms (13):
BAZ1A, DNMT3L, L3MBTL3, CDK2, TPR, KDM1A, PHF2, ERI1, CDK1, DYRK1A, KMT2A, ERI2, ASB7

GO term: regulation of chromatin organization
Any process that modulates the frequency, rate or extent of chromatin organization.
Identifier: GO:1902275
Synonyms: regulation of chromatin organisation; regulation of establishment or maintenance of chromatin architecture
Parent terms: is a regulation of cellular component organization
Regulates: regulates chromatin organization
Child terms with annotated genes: regulation of heterochromatin organization (11); negative regulation of chromatin organization (8); positive regulation of chromatin organization (2)
